Organism: Homo sapiens
Source: Orphanet rare diseases and associated genes

Associated genes (1):
- MT-CYB (mitochondrially encoded cytochrome b): candidate gene tested, (not yet assessed) PMID:10960495

Disease: Histiocytoid cardiomyopathy
A rare arrhythmogenic disorder characterized by cardiomegaly, severe cardiac arrhythmias or sudden death, and the presence of histiocyte-like cells within the myocardium.
Identifier: ORPHA:137675
Parent terms: is a Mitochondrial disease with dilated cardiomyopathy; is a Genetic cardiac rhythm disease; is a Unspecified mitochondrial disorder
